hypoglycemia
Homo sapiens, Harmonizome dataset GeneRIF Biological Term Annotations

Set type: biological term
Association: gene-biological term associations from literature-supported statements describing functions of genes
Measurement: association by literature curation

Genes (37):
- AKT2 (AKT serine/threonine kinase 2)
- ACE (angiotensin I converting enzyme)
- NPY (neuropeptide Y)
- ABCC8 (ATP binding cassette subfamily C member 8)
- GCGR (glucagon receptor)
- PIGM (phosphatidylinositol glycan anchor biosynthesis class M)
- NR3C2 (nuclear receptor subfamily 3 group C member 2)
- FBP1 (fructose-bisphosphatase 1)
- SST (somatostatin)
- GLUD1 (glutamate dehydrogenase 1)
- HBA1 (hemoglobin subunit alpha 1)
- IL1B (interleukin 1 beta)
- CD36 (CD36 molecule (CD36 blood group))
- VEGFA (vascular endothelial growth factor A)
- NR3C1 (nuclear receptor subfamily 3 group C member 1)
- SLC2A4 (solute carrier family 2 member 4)
- GCK (glucokinase)
- ELAVL1 (ELAV like RNA binding protein 1)
- ADRB2 (adrenoceptor beta 2)
- IGF1 (insulin like growth factor 1)
- PHOX2B (paired like homeobox 2B)
- CYP2C9 (cytochrome P450 family 2 subfamily C member 9)
- KCNJ11 (potassium inwardly rectifying channel subfamily J member 11)
- SLC16A1 (solute carrier family 16 member 1)
- GCLC (glutamate-cysteine ligase catalytic subunit)
- IGF2 (insulin like growth factor 2)
- EPO (erythropoietin)
- APOE (apolipoprotein E)
- SLC2A1 (solute carrier family 2 member 1)
- HADH (hydroxyacyl-CoA dehydrogenase)
- ADIPOQ (adiponectin, C1Q and collagen domain containing)
- PTEN (phosphatase and tensin homolog)
- HNF4A (hepatocyte nuclear factor 4 alpha)
- INS (insulin)
- IL6 (interleukin 6)
- SLC2A3 (solute carrier family 2 member 3)
- TUBB3 (tubulin beta 3 class III)
